# p2y6

Organism: Homo sapiens
Source: Harmonizome dataset GeneRIF Biological Term Annotations
Set type: biological term
Association: gene-biological term associations from literature-supported statements describing functions of genes
Measurement: association by literature curation

Genes (14):
P2RY1, ADAM17, EGFR, PLD2, CXCL8, GNA12, MAPK1, P2RY2, P2RX7, CCL2, DGKZ, PLD1, PTGS2, P2RY6
